GO2000036 regulation of stem cell maintenance
Mus musculus, miEAA, miRWalk GO mature

microRNAs (7):
mmu-miR-125b-5p, mmu-miR-126a-3p, mmu-miR-126a-5p, mmu-miR-196a-5p, mmu-miR-324-5p, mmu-miR-326-3p, mmu-miR-466h-5p
